Organism: Mus musculus (genes given as human orthologs)
Source: Harmonizome dataset Allen Brain Atlas Adult Mouse Brain Tissue Gene Expression Profiles
Set type: tissue
Association: gene-tissue associations by differential expression of gene across tissues
Measurement: gene expression by in situ hybridization

High expression (928):
SPTLC2, ADAMTSL2, TMC2, TLL1, FTMT, GALR2, ANKRD28, SLURP1, FAM124B, CDCA7, TAS2R7, HAPLN2, PCDHGA3, ARTN, CAPZA3, NME5, PCDHA3, CSTA, REL, AP3S2, OTX1, NINL, WDR37, BOD1, SNRPD3,
MYRF, ATP8B1, KIF13B, PLP1, PBDC1, POLH, PARD6G, MRPL22, ITGA2, USP54, LYRM4, ELOVL1, NSUN6, PRR5L, ACTB, LMOD2, UTP15, TMEM260, CSF1, COLGALT1, ITGAD, AURKA, KPNA1, BMP8A, EVA1B,
AICDA, TYW3, OFD1, EIF2B3, UBE2V2, PDE6D, RBM27, GHRH, PNPO, CEP162, JAM3, MED19, ADIPOR2, STAT6, POLG, CPAP, STK3, POLR2M, LEPROTL1, HOXB13, FEZ1, FASTK, MTRFR, IMPA1, EMD,
FAN1, GABPA, MYH7, KLHL26, TSSC4, AARS1, AOC2, MINPP1, NDE1, KRT26, GIMAP4, PADI1, SIRT2, CORIN, FBXO28, KRT40, CCDC61, NAPSA, IL4, SAP30L, LATS1, APCS, TALDO1, CCR4, PLEKHH1,
SAMM50, PSEN1, SNX6, THOC5, ERAP1, CACTIN, DSC2, TMEM41B, LRRC8C, SACK1D, TAF7L, ZSCAN29, CYP2S1, GPR37, PRDM14, BIN3, LRP2BP, ERVFRD-1, ZNF217, AGR3, DIP2B, CRYAB, NEIL1, MKKS, MID2,
PRKRA, NUDT15, CLK2, ENPP4, SUMO3, PEX16, MOCS2, CYTH2, SOWAHB, TPPP2, ZFX, ALOX5, RAG2, EPB41L3, AGRN, TSPAN32, TMTC3, MBTPS2, ATP2B3, GAB1, HAPSTR1, ARMCX5, AMER1, NAA50, YWHAE,
APOB, TFPI, BPGM, TRAF3, CHRNA1, RIDA, CLPS, SKP2, TINF2, TCHP, PLAAT5, PRXL2B, TTC39A, ADH5, IGF1, MAEA, CSTB, VWA8, MRPS11, COG5, CMTM5, PDE7A, MBD4, LTAP1, NMRK2,
RIC3, TAAR5, RNF128, SNRPD2, PYCR3, TADA2B, CRAMP1, CD320, FBXO33, HMGB4, IFNE, THUMPD2, ABCC2, MICOS10, COA3, IL7R, DNAJC5B, SLC25A5, FAM227A, TBC1D2B, WNT5B, CCDC116, POU2AF3, MAP2K6, NSD2,
KCNE3, SLC35B1, RPL24, FA2H, CHURC1, LCN9, GPHN, SCAP, HP, ZFP2, BLVRA, ELAPOR2, FAF2, SALL3, G6PC3, TMEM165, MAP1LC3B, MINDY1, PLAC8, S100A16, NODAL, NOL7, EMILIN3, RPS6, TUBGCP4,
GFRAL, MCOLN1, RAVER1, C1orf159, VEPH1, CTRL, PHLPP1, ZNF276, GALNTL5, TMEM67, BEND3, IFNK, NRF1, GLYAT, PLXNA3, TNN, CCDC184, SMTNL2, ART3, OPRK1, DAPK3, RNF13, SPMAP2, PLBD2, SECISBP2L,
PRAM1, PDGFRL, EIF2AK1, LEPROT, FANCD2OS, ZNF398, SOX10, ENPP6, DENND2C, CGAS, SLCO3A1, RAB29, SERAC1, PCDHA2, SERPIND1, BCL10, OR4N5, AGAP3, PTGER1, RAD50, GJB1, PPP1R14A, ERAL1, TBX21, C1orf115,
SDAD1, AP3B1, PHF20, EDIL3, QPRT, METTL21C, STC2, SCNN1G, MCF2, MINAR1, DMAC2L, RGS5, CDC16, EMC10, YARS1, HNF1A, RHAG, LRRC27, PARG, DENND3, BACE2, ANLN, USP33, SEPTIN4, CLEC4D,
P2RY13, TMEM250, ABHD17A, RLN3, ATF4, DIP2A, RASGRP3, SLC2A1, DESI1, NACC1, PLEKHG3, POU2AF1, MIP, EHMT2, CKAP2L, ATP1B4, PGF, TTC1, MOBP, APOBR, MED8, GRK6, JKAMP, SEZ6L2, SGO1,
HMOX1, TTI2, NUP210, F10, UCN, VSX2, DENND5A, ATG12, FAM162A, VEGFB, KAT8, ALLC, UGCG, KLF6, FDXACB1, IQCH, TRIM8, UBQLN3, SLC39A9, TRIP11, NMRK1, NDRG1, MIS18BP1, OR6A2, HSPD1,
NT5C1A, DYNLT3, MYO1D, TM2D3, TEDC2, FGF19, MMACHC, SLC25A17, ESRRB, IFNGR1, ADCY3, ST18, RINT1, COA4, COX19, BIN1, EIF4EBP3, FUT4, FBXL7, PLIN3, PRPS1L1, MFSD12, ADSS1, MAGEE1, SNAPC1,
SPTSSA, GRPEL2, USP49, C2CD2, SLC2A2, CYP7A1, BIVM, DOP1B, PKD2L1, SEC23A, IGDCC3, SENP5, EIF3J, BCL2L14, PTCD3, CSTF2, SAMD15, RASA1, GREB1L, ERMP1, C10orf88, RMDN2, M6PR, APBA3, MRPL35,
AP2M1, DLST, GFRA3, GKAP1, SYPL1, PBRM1, PCSK7, DSG4, PPIP5K2, RAF1, BRF2, MAST4, PNMA5, SEMA3D, RALGPS1, JHY, UGT8, FGFR2, TMEM54, TSSK3, HNF1B, ZNF641, HLX, GP1BB, NHEJ1,
NUP133, MIX23, SIK3, MAG, RFTN2, TSHB, QKI, SOX13, SH3BGRL, SLC35D2, B3GALT5, LDHD, TUBB2A, ZNF174, PITPNM3, CHDH, SERINC5, PSME3IP1, OR4C3, SCP2, CLDN11, XCL1, AARD, ZNF112, RNF166,
HPX, FGGY, KYAT3, HSPA9, PSAT1, IRAK1, ZNF397, SLFN5, CFAP95, ZNF665, CATSPER2, MICB, EPCAM, SELENOI, CLIC6, ACTA1, ABHD8, DDX49, RNF168, WDR20, TMF1, WARS1, ZNF454, CUL5, MAD2L2,
PTPN20, C9orf85, RHOT1, GLRB, TOR1AIP1, KLHDC8A, SMIM12, POFUT2, RP1, GATM, RAD51, CEBPG, ARID5B, UBE2J1, TYW2, SLC6A9, DYTN, NOC3L, PTTG1IP, DIP2C, KCTD9, ISCA2, BCL2L1, CXCL3, PPY,
SCARB1, PRKN, MRPS9, GNS, SGO2, GAS1, MTMR2, PNPLA5, GALNT1, OR2B11, LRIT2, HECTD2, OVCA2, PCDHB1, ELF4, ADSS2, SHOX2, FERMT2, RRAGC, PRDM10, KRT16, VPS52, KRT84, ATP5MC3, SLC38A12,
ARFGEF2, RHBDD3, PDZD7, LGALS2, HEXIM1, SYT3, AKT1, MPC1, OLIG3, ESPL1, WDR18, TMEM175, TSTD2, CBLC, ATP6V1B2, SLC25A12, COMMD8, LSM14B, SLC22A15, SRFBP1, ASPM, MOV10L1, DRC2, ETNK2, TIMM23,
DMP1, KLB, C1GALT1C1, GMPS, SLC4A8, HS6ST3, ZNF251, APBB3, CLEC12B, TRIM71, MCM9, CLASP1, SLC35E3, TRIP13, BAP1, FBXL13, RELA, TM9SF4, PIGX, OR51S1, TRAPPC8, VDAC3, FNBP1, LCTL, SLCO2A1,
BACE1, SPCS1, MAP1LC3A, KPTN, GUCY1A2, NANOG, PLK1, TPGS2, PACS2, PRPF40B, KIF23, DCTN4, YIF1A, DYDC2, PEBP4, ZC3H12C, PEX5L, TFR2, PALB2, MGAT4B, IGF2R, SLC25A27, SYN3, PSMD13, LNPK,
HCN2, DNMBP, GLUL, SPATC1L, SFN, MTRR, KMT5A, MYB, SIRT4, BPNT1, ZNF879, MRGPRX2, EMP2, RMP64, PARPBP, CLEC5A, NDRG3, CDC50B, RAB11A, PIK3AP1, NAA30, RBM18, MAPK6, DCAF4, COQ6,
HES2, CEP72, NDUFA6, SH3RF3, RBBP5, PHF7, ASPA, FRS3, NDUFA7, GATC, QRICH2, SDR39U1, NDUFAF2, GSN, AVPR2, TNFSF13B, TEX36, ARIH2, CDHR3, GTPBP8, DBNDD2, ABCD3, KCNJ16, KIFC3, GAS2L1,
SLC32A1, EPS15L1, TTC24, IHO1, TMCC2, FRRS1, ALDH1A3, HSPBAP1, PLA2G6, KCNA3, S100B, DRC10, RB1CC1, LIN9, KIF26A, SEPTIN14, NDUFB2, PARP12, MMAA, GNRHR, GLRX3, CPEB3, CERS2, CYP27A1, PTGR2,
NEDD1, DCDC1, GLTP, NDST2, RPL28, CD83, CCDC137, AURKB, ANKRD52, LMTK1, FGF4, MOG, PDSS1, KLK6, PADI4, BCAT1, ST3GAL3, MAPK12, SMIM23, TAGLN2, MRPL10, DAAM1, DMBX1, AGPAT4, HDHD2,
SPR, RASA2, XK, SYDE2, MED22, BYSL, PSMA7, GABARAP, ANKRD34A, CACNG1, GPHA2, EBAG9, CEP170B, SLC27A4, LRRC47, OTOR, ZNF407, CSGALNACT2, GRSF1, MRPL4, REX1BD, PLCZ1, SZT2, DGKE, COPA,
ZNF18, SIGLEC9, GOLGB1, MARCHF5, APP, GNGT1, ABCA2, IBTK, TASL, EIF2S3, SRD5A3, AGPAT3, NSRP1, UBXN11, ASB1, SNRNP48, SLC27A2, TRMT112, TONSL, UCP3, EFCAB14, BICD2, CPD, ALX1, SIAE,
GPRIN2, CPTP, GALNT6, PLSCR5, ITGA11, WASHC4, RSPH3, RYR1, HOPX, LIPT2, A1BG, CA2, ALDH9A1, ABTB1, TELO2, CCDC39, DMBT1, SYCE2, PLXNB3, FOXI1, ALDOC, EIF5, NPDC1, PRDM2, SRI,
MYOT, STAG3, C4orf51, ZNF280C, TAFAZZIN, ZC3H11D, GTSE1, DARS1, SPMAP2L, EXOC6B, FGFRL1, NSUN5, SGPL1, LRRC8A, CPEB2, CLOCK, PYGO1, SPOPL, EIF5A, KLHL32, KLHDC10, ABCC8, RAB5A, OMD, POLR1C,
DDX28, TIGD4, ZDHHC5, EEF1AKMT1, GLB1, TSKU, PIGP, VSNL1, HGH1, SLC36A1, STXBP1, C20orf141, ZMPSTE24, LOC101928991, HLCS, SLC35A3, OSBPL9, MICU2, EIF4A3, NIPA1, TMEM135, DNLZ, ZCWPW1, CREBZF, FMNL3,
SCAMP3, YBX2, EMILIN2, CDK5, BBC3, ATP5MC1, SPAG4, TJP3, LAMP1, OPA1, LYPD3, NCDN, PLEKHM1, VCPIP1, PSMC6, PLIN4, LPAR1, FCHO2, KIF17, RIMKLA, MAB21L2, RASSF2, LLPH, PKNOX1, MYL2,
SLC30A9, MAPK13, CELSR1, WDR41, PILRA, PDHX, TRIM14, TMT1A, ADGRG4, TTBK2, PGGHG, ABCC5, DDX20, HMX3, MTREX, POLD4, DHX35, CYP4F2, FAM170A, ADAM23, TWNK, DNA2, UNC5B, SIN3A, CEP20,
NR1D2, NAP1L4, G6PD, MED4, PACRG, IDO1, TEX44, NCF4, ELOVL6, CHAF1B, FAM81B, TBXAS1, ATP9B, ZNF664, REM1, IL33, DMAC2, ZNF182, NCKIPSD, SEPTIN2, OMG, SCYL1, APLP1, TUBA3E, STC1,
NFATC3, PELO, NKPD1, TBC1D25, PFKFB2, RNF151, NDUFB5, SPN, DCLRE1C, AGBL2, RAMAC, CDR2, PCP2, PLCL1, CTNNA3, SMAP2, BPIFB4, MOK, KLC2, GRHL2, DNAAF11, CANT1, ADAMTS7, ZDHHC12, BCL2,
MRGPRG, COG6, HAS3

Low expression (590):
C16orf46, COL7A1, SPMIP8, HK2, CSTPP1, LDB2, BIK, NAA35, XRCC4, MCOLN2, NSMCE4A, AP1S2, CIC, SLC38A5, RPTN, EYA1, KLK12, MEI4, AP1S3, CALML4, XKR4, NCKAP1L, PRND, TBPL1, SSH1,
NPFFR2, WDR38, EDARADD, CACNG3, TMEM196, MAP10, CTXN1, C19orf25, SSC5D, RAP1B, UBTD1, HS2ST1, C3orf70, LUM, AADAT, LRRC2, ZGPAT, CDCA5, SLC38A11, PIK3R6, ICOS, TRAM1, BHLHA9, POMGNT1, LRFN4,
THBS1, INTS13, MOXD1, SLC28A1, DDX54, SLC2A8, WFDC2, APOH, PLA1A, ITM2C, CITED2, OSBPL10, SLC46A1, MPIG6B, MMP1, MEF2D, PDK1, PCDH20, PDS5B, TLCD4, TMEM88, AP3M2, PCDHGB3, MYNN, POLR2D,
PPP1R3C, GARIN5B, SARNP, SLC25A41, MPV17L, GTSF1, NMI, BTBD9, SORCS2, MTG2, PTPN13, GPR137C, ITPRIPL1, XPA, SDHAF2, USP15, GTF2E2, RAP2B, LPAR2, TWSG1, UNC13B, PRKCG, TASOR, CDH26, CYRIA,
IGFBP5, ZNF22, PPP1R17, NTMT1, SOX30, ICAM2, POLR1D, STYK1, GDF6, DHX33, RAPGEFL1, LOC152586, TINAGL1, NOC4L, RSPH4A, FOXO1, EPC2, OR5A1, HEBP1, APOBEC4, MFAP3, OR7C2, TMEM164, AREG, ZMAT1,
HLTF, NCBP1, FOXS1, GDPGP1, TXNL4B, HECA, KCTD13, ARL13B, CLK4, TBC1D10A, LRG1, IL17RA, NAT14, DISP3, MMD, SCAMP2, C1RL, KCNU1, NARF, GFRA2, KY, XRCC1, CELF3, FAM89A, DIDO1,
SAA2-SAA4, SHISA5, MGST2, FREM1, OR51I1, MB21D2, GALNT18, CD79A, SP7, PCSK5, GGT1, WDR64, SOCS6, ARHGAP45, MLIP, FYB2, KMO, RASSF10, ITPKA, RAB5B, CD28, CORO1A, TARDBP, PLXNC1, MPP3,
BICDL2, PLA2G3, UCP2, CA4, ATXN1, CYTH1, CYP2C9, PCK2, TSLIG2, LOC728763, MMP2, ATR, SETDB2, MEDAG, WBP11, NCF2, DCST1, HRH3, FAM133B, PIWIL4, EMILIN1, USP30, MTMR12, IL17A, MRI1,
FAM110A, COL1A2, PI16, CAD, HTRA3, ICAM5, DAB2, ARL15, CCDC181, DNAJB5, TP53I11, FNDC7, CCL21, VASN, ORC5, VIPR1, PHC3, SDS, PRDM16, TAOK1, GUSB, AMOTL1, PROZ, SPATA46, SWSAP1,
C9orf78, MECP2, IL16, DDIT4, ERLEC1, LYPD1, RADX, LARP7, FABP6, ITIH2, LSM2, ZNF335, FAM131A, GRIK3, RETSAT, FAM32A, SEC61A1, SETD3, PDXP, GMPR2, JPH2, INMT, IRF2BPL, FGFR4, LTV1,
DIMT1, DDX18, GRXCR1, LCMT1, RIC1, TICAM1, TFAP2B, BKGD, TMEM150B, SPHKAP, RGS9, CBLN1, SOFU1, OR4B1, DDX39B, ZNF14, OR1Q1, CDK5R1, UNC45A, TENT4B, AGPAT1, LMO2, PITX2, ZNF646, TES,
TEP1, THYN1, TMC3, INO80, DCTPP1, BAZ1B, MARK3, SNTG2, ALPL, LOC728637, DLG4, CXCL17, BTBD3, SUZ12, HBEGF, CXCR3, NIBAN2, TMEM100, SRRM4, CAMK1G, OR10P1, CIB4, PIWIL1, NPL, NMD3,
PDE6A, CRISPLD2, DCPS, ISY1-RAB43, IL5RA, METTL22, MAIP1, ATP4B, ID4, SGCE, PCDHGA6, PAH, KANSL1, KLK5, GNAQ, HMGCR, CENPH, CUL7, C5orf47, SYTL4, PLEKHA1, FGF9, OR51T1, ACR, MS4A1,
EIF4E3, MAP3K14, CABP5, KIT, SULT1B1, SCAI, KLHL28, MRPL38, NABP2, CENPE, SPPL3, COL23A1, MICOS13, CNNM4, ADGRD1, TBX19, ETV4, CYB561, NATD1, GAL3ST3, HOOK1, ARHGEF18, AJAP1, ASXL3, WDR83,
GALK1, EP300, SPRN, RAC1, SELENOO, TTC28, TXN2, RS1, LHFPL4, LIPG, SH3TC2, IQGAP3, CD47, BPTF, OR5AR1, ERRFI1, ISLR, FGD6, NCF1, FNDC3B, SLC16A7, SPTLC1, ELMO2, TMEM132D, PTH,
TNFRSF1A, NKG7, UBALD1, MPLKIP, SACK1A, PKD2, GPR26, IFRD1, STK32C, VWA2, IRF5, EPX, BEST1, MTMR1, ST8SIA2, ARK2C, ZFAND1, USP6NL, KCNK18, C1orf56, ZC3H12D, TGM1, ARFGAP1, IL9R, SPAM1,
CSN3, KALRN, PSME2, FFAR3, LUC7L, MBOAT2, GPR39, SCN5A, THBD, EGR1, SBNO2, STXBP5, PSMB5, SGMS2, FAM81A, SYNGAP1, SDC4, UQCR11, GFY, SSTR4, OSGEP, PSMC3IP, CCDC159, FAM110D, FADS2,
CFAP119, HIPK1, EXOC3L2, NEMP2, WSB2, NOL4L, DCTN6, TRIM60, EXOC3L4, AIG1, PRR15, LUC7L3, ZIC1, FRMPD2, CAMK2B, RORB, PCED1B, RBM12, AADACL4, RRP9, ST8SIA6, ARNT, GPR151, PRM3, PP2D1,
FAM161B, ZNF638, SPAG8, BRICD5, TBC1D22B, RSL24D1, CHTF8, LANCL2, PFKFB4, SUGP2, TRANK1, FBXO47, FBXO43, DGKK, BRD3, ADGRB3, FHIP1B, ELP6, KRT7, CALHM2, SAMD14, ACOT12, KLF5, CCDC122, GCM2,
SAXO4, OXCT1, RPL37, ZNF706, TMT1B, TMEM86A, LOC81691, SPDYA, SEPTIN12, NID2, A4GNT, OTUD6A, PAN3, LYRM2, EFNA1, SHISA9, DOCK2, RFC5, KDELR1, SLC52A2, CDCP1, KCNH5, POGK, PIKFYVE, H2AC4,
MAGEE2, PLCG1, DPP7, KCNIP3, ELMOD2, CPS1, CDC40, CSE1L, ANKRD39, CCDC57, C8G, FCRL1, PCDHA7, ST6GALNAC6, CZIB, ECM2, PPP1CA, ANKDD1B, RNF25, PPM1M, TBCCD1, EFHB, ZNF25, ZFP36L2, GPC6,
NUB1, SF3B3, SPATA25, MPP2, CENPT, PCDHGB2, CDC42SE1, MCCC2, TRIM45, SOBP, TNXB, PRSS33, LAP3, KCNS2, C8A, ARF4, NRROS, RALY, ORC1, SLC3A1, DUSP26, NPY2R, TMIE, RASSF9, SDC3,
STIM1, CPPED1, RASGEF1A, RAMP3, MAFF, GPR152, CDX1, PEX6, PSMB8, MGAT5B, PDYN, ARHGDIB, HYCC1, RGMB, EFCAB7, PLXNA2, NAA15, RFC1, HEG1, FCN1, NOP16, CFAP107, GALR3, SYPL2, MORN4,
KLRG2, FBXL14, CTPS2, ESRP1, PSRC1, COA5, ZCCHC24, E2F7, DDX46, CDK4, CPT1B, MMP8, PPFIA3, CD200R1L, DPYD

Set: para-abducens nucleus
